Organism: Mus musculus
Source: Alliance of Genome Resources curated wild-type expression
Aspect: anatomical structure

Genes expressed here (6):
- Fap (fibroblast activation protein): (TS23, RNA in situ) PMID:21267068
- Fmo2 (flavin containing monooxygenase 2): (TS23, RNA in situ) PMID:21267068
- Fmod (fibromodulin): (TS23, RNA in situ) PMID:21267068
- Sned1 (sushi, nidogen and EGF-like domains 1): (TS25, RNA in situ) PMID:15162516; (TS22, RNA in situ) PMID:15162516
- Upk1b (uroplakin 1B): (TS23, RNA in situ) PMID:21267068
- Wt1 (WT1 transcription factor): (TS18, RNA in situ) PMID:8382938

Structure: omental bursa mesothelium
Identifier: EMAPA:16890
Parent terms: is a mesothelium; part of peritoneum; part of omental bursa
Child terms with annotated genes: omental bursa parietal mesothelium (1)
